Thickened helices
Homo sapiens, DisGeNET, all sources

UMLS: C1837732
Class: Finding

Score 0.1 to 0.3 (37):
BMP2, BRAF, DYRK1A, FGFR2, KRAS, NRAS, PBX1, PPP1CB, MAP2K1, MAP2K2, PTPN11, RAF1, RASA2, RB1, RIT1, RRAS, SMS, SOS1, SOS2, TAF1, TCF4, LZTR1, PLA2G6, PIGL, ADAMTSL2,
MRAS, KAT6B, PGAP2, PIGV, XYLT2, PIGO, PIGY, PGAP3, PIGS, DIS3L2, A2ML1, PIGW
